Relations of Homo sapiens BCAS1 in curated interaction databases, through Pathway Commons

BCAS1 interacts with CFTR (IntAct) [PMID 35156780]; DYNLL1 (BIND/IntAct/BioGRID/HPRD) [PMID 11148209, 17353931]; ESR2 (BioGRID) [PMID 29509190]; GGN (BioGRID) [PMID 33961781]; MAPT (IntAct) [PMID 26402096]; PRNP (IntAct/BioGRID) [PMID 29791485]; RUVBL2 (IntAct/BioGRID) [PMID 17353931].